Organism: Candida tropicalis MYA-3404
Source: Gene Ontology annotations
Aspect: molecular function
Evidence codes: IEA electronic annotation

Genes annotated directly (1):
- CTRG_01244 (glutamine-dependent NAD(+) synthetase): enables, IEA

GO term: NAD+ synthase (glutamine-hydrolyzing) activity
Catalysis of the reaction: deamido-NAD+ + L-glutamine + ATP + H2O = L-glutamate + AMP + diphosphate + NAD+ + H+.
Identifier: GO:0003952
Synonyms: NAD synthase (glutamine-hydrolyzing) activity
Parent terms: is a carbon-nitrogen ligase activity, with glutamine as amido-N-donor
